Organism: Bos taurus
Source: Gene Ontology annotations
Aspect: cellular component
Evidence codes: IEA electronic annotation; ISS sequence or structural similarity

Genes annotated directly (1):
- RHO (rhodopsin): located in, ISS; IEA

GO term: photoreceptor inner segment membrane
The membrane surrounding the inner segment of a vertebrate photoreceptor. The photoreceptor inner segment contains mitochondria, ribosomes and membranes where opsin molecules are assembled and passed to be part of the outer segment discs.
Identifier: GO:0060342
Parent terms: is a plasma membrane region; part of photoreceptor inner segment
